Organism: Homo sapiens
Source: miEAA, NPInter precursor

microRNAs (1):
hsa-mir-421

microRNA set: RP11-265N6.2
